Organism: Homo sapiens
Source: DisGeNET, all sources
Class: Disease or Syndrome

Score 0.1 to 0.3 (1):
- CXCR4 (C-X-C motif chemokine receptor 4)

Score below 0.1, mostly text-mined (10):
CXCL12, CSF3, G6PC3, BCL2, BCL2L1, EPHB2, MYD88, MAPK1, ARID1A, BCL10

Disease: Myelokathexis
UMLS: C0272173
